GO term: malate-CoA ligase activity
Species: Sus scrofa
Database: Gene Ontology annotations
Description: Catalysis of the reaction: ATP + malate + CoA = ADP + phosphate + malyl-CoA.
Identifier: GO:0050074
Parent terms: is a CoA-ligase activity
Aspect: molecular function
Evidence codes: IEA electronic annotation

Genes annotated directly (2):
- SUCLA2 (succinate-CoA ligase ADP-forming subunit beta): enables, IEA
- SUCLG1 (succinate-CoA ligase GDP/ADP-forming subunit alpha): enables, IEA
